Gene list: HSP90AB3P
Species: Homo sapiens
Database: Enrichr library BioPlex 2017
Set type: proteins that physically interact with the named protein or belong to its complex
Resource: http://bioplex.hms.harvard.edu/

Genes (27):
- CDK9 (cyclin dependent kinase 9)
- CDK11A (cyclin dependent kinase 11A)
- BTK (Bruton tyrosine kinase)
- CDK4 (cyclin dependent kinase 4)
- STK35 (serine/threonine kinase 35)
- AGO3 (argonaute RISC catalytic component 3)
- GBP2 (guanylate binding protein 2)
- STIP1 (stress induced phosphoprotein 1)
- SMYD3 (SET and MYND domain containing 3)
- CDKL1 (cyclin dependent kinase like 1)
- TTC4 (tetratricopeptide repeat domain 4)
- CLK3 (CDC like kinase 3)
- ITK (IL2 inducible T cell kinase)
- NUAK2 (NUAK family kinase 2)
- YES1 (YES proto-oncogene 1, Src family tyrosine kinase)
- CDKL4 (cyclin dependent kinase like 4)
- CDK13 (cyclin dependent kinase 13)
- STK11 (serine/threonine kinase 11)
- MYLK4 (myosin light chain kinase family member 4)
- AURKC (aurora kinase C)
- AKT3 (AKT serine/threonine kinase 3)
- TNK2 (tyrosine kinase non receptor 2)
- ANKMY2 (ankyrin repeat and MYND domain containing 2)
- CDK15 (cyclin dependent kinase 15)
- CDK7 (cyclin dependent kinase 7)
- MAP2K2 (mitogen-activated protein kinase kinase 2)
- FYN (FYN proto-oncogene, Src family tyrosine kinase)
